Organism: Homo sapiens
Source: Harmonizome dataset DisGeNET Gene-Disease Associations
Set type: disease
Association: gene-disease associations curated from genetic association studies
Measurement: genetic association by data aggregation from genome-wide association and other genetic association studies

Genes (18):
- DDB2 (damage specific DNA binding protein 2)
- RPE65 (retinoid isomerohydrolase RPE65)
- BCOR (BCL6 corepressor)
- FREM2 (FRAS1 related extracellular matrix 2)
- XPA (XPA, DNA damage recognition and repair factor)
- RIPK4 (receptor interacting serine/threonine kinase 4)
- ERCC5 (ERCC excision repair 5, endonuclease)
- ERCC4 (ERCC excision repair 4, endonuclease catalytic subunit)
- RAX (retina and anterior neural fold homeobox)
- CKAP4 (cytoskeleton associated protein 4)
- NAA10 (N-alpha-acetyltransferase 10, NatA catalytic subunit)
- XPC (XPC complex subunit, DNA damage recognition and repair factor)
- ERCC3 (ERCC excision repair 3, TFIIH core complex helicase subunit)
- UVRAG (UV radiation resistance associated)
- DLX3 (distal-less homeobox 3)
- TP63 (tumor protein p63)
- ERCC2 (ERCC excision repair 2, TFIIH core complex helicase subunit)
- IRF6 (interferon regulatory factor 6)

Gene list: Congenital Ankyloblepharon
Link: https://www.disgenet.org/browser/0/1/0/C0152233
